D-arabinose 1-dehydrogenase [NAD(P)+] activity
Candida albicans SC5314, Gene Ontology annotations

Catalysis of the reaction: D-arabinose + NAD(P)+ = D-arabinono-1,4-lactone + NAD(P)H + H+.

Identifier: GO:0045290
Parent terms: is a oxidoreductase activity, acting on the CH-OH group of donors, NAD or NADP as acceptor
Aspect: molecular function
Evidence codes: IBA biological aspect of ancestor; IDA direct assay

Genes annotated directly (2):
- ARA1 (D-arabinose 1-dehydrogenase (NAD(P)(+))): enables, IDA PMID:8841374
- CAALFM_C400380WA (D-arabinose 1-dehydrogenase (NAD(P)(+))): enables, IBA
